# NONHSAG046744

Organism: Homo sapiens
Source: miEAA, NPInter mature

microRNAs (8):
hsa-miR-212-5p, hsa-miR-323a-3p, hsa-miR-328-3p, hsa-miR-346, hsa-miR-362-5p, hsa-miR-425-5p, hsa-miR-489-3p, hsa-miR-490-3p
